# cyclin/CDK positive transcription elongation factor complex

Organism: Xenopus tropicalis
Source: Gene Ontology annotations
Aspect: cellular component
Evidence codes: IBA biological aspect of ancestor

A transcription elongation factor complex that facilitates the transition from abortive to productive elongation by phosphorylating the CTD domain of the large subunit of DNA-directed RNA polymerase II, holoenzyme. Contains a cyclin and a cyclin-dependent protein kinase catalytic subunit.

Genes annotated directly: part of, IBA (5):
ccnk, ccnt1, ccnt2, cdk12, cdk13

Further genes annotated to more specific terms (1):
cdk9

Identifier: GO:0008024
Parent terms: is a transcription elongation factor complex; is a nuclear cyclin-dependent protein kinase holoenzyme complex; is a carboxy-terminal domain protein kinase complex
Child terms with annotated genes: P-TEFb complex (1)
